# regulation of calcium ion transmembrane transport

Organism: Homo sapiens
Source: Harmonizome dataset GO Biological Process Annotations
Set type: biological process
Association: gene-biological process associations from curated gene annotations
Measurement: association by literature curation

Any process that modulates the frequency, rate or extent of calcium ion transmembrane transport. (Gene Ontology, GO_1903169)

Genes (54):
- RYR2 (ryanodine receptor 2)
- AKAP6 (A-kinase anchoring protein 6)
- CASQ2 (calsequestrin 2)
- SRI (sorcin)
- FKBP1B (FKBP prolyl isomerase 1B)
- SLC9A1 (solute carrier family 9 member A1)
- JPH4 (junctophilin 4)
- JPH3 (junctophilin 3)
- CABP1 (calcium binding protein 1)
- CACNB1 (calcium voltage-gated channel auxiliary subunit beta 1)
- JPH1 (junctophilin 1)
- PLCG2 (phospholipase C gamma 2)
- HRC (histidine rich calcium binding protein)
- NKX2-5 (NK2 homeobox 5)
- CACNB3 (calcium voltage-gated channel auxiliary subunit beta 3)
- PDE4B (phosphodiesterase 4B)
- JSRP1 (junctional sarcoplasmic reticulum protein 1)
- PDE4D (phosphodiesterase 4D)
- HAP1 (huntingtin associated protein 1)
- CACNB4 (calcium voltage-gated channel auxiliary subunit beta 4)
- ATP1A2 (ATPase Na+/K+ transporting subunit alpha 2)
- PLA2G6 (phospholipase A2 group VI)
- CAV3 (caveolin 3)
- CLIC2 (CLIC family member 2)
- DRD4 (dopamine receptor D4)
- AHNAK (AHNAK nucleoprotein)
- NPPA (natriuretic peptide A)
- CACNB2 (calcium voltage-gated channel auxiliary subunit beta 2)
- GSTO1 (glutathione S-transferase omega 1)
- GNB5 (G protein subunit beta 5)
- ATP1B1 (ATPase Na+/K+ transporting subunit beta 1)
- SLN (sarcolipin)
- CRHR1 (corticotropin releasing hormone receptor 1)
- ANK2 (ankyrin 2)
- GSTM2 (glutathione S-transferase mu 2)
- CRACR2A (calcium release activated channel regulator 2A)
- STIM1 (stromal interaction molecule 1)
- ADRA2A (adrenoceptor alpha 2A)
- MYO5A (myosin VA)
- STIM2 (stromal interaction molecule 2)
- NOS1AP (nitric oxide synthase 1 adaptor protein)
- TLR9 (toll like receptor 9)
- HTT (huntingtin)
- S100A1 (S100 calcium binding protein A1)
- DMD (dystrophin)
- JPH2 (junctophilin 2)
- NOS1 (nitric oxide synthase 1)
- PKD2 (polycystin 2, transient receptor potential cation channel)
- TRDN (triadin)
- PLN (phospholamban)
- CAMK2D (calcium/calmodulin dependent protein kinase II delta)
- DRD2 (dopamine receptor D2)
- FKBP1A (FKBP prolyl isomerase 1A)
- PRKACA (protein kinase cAMP-activated catalytic subunit alpha)

Link: http://amigo.geneontology.org/amigo/term/GO:1903169
